GON4L human tf ARCHS4 coexpression
Homo sapiens, Enrichr library ARCHS4 TFs Coexp

Set type: genes whose expression correlates most with the named gene across public RNA-seq samples
Resource: http://amp.pharm.mssm.edu/archs4

Genes (299):
ABL2, AC007040.11, AC007192.4, AC007365.4, AC008686.1, AC073065.3, AC073333.1, AC105339.1, AC240274.1, ACSF3, ADAMTSL3, AGO2, AKR1B15, ALPK1, ANKRD19P, AP1M1, AP4M1, APOBEC3D, ARHGEF10, ARID3A, ARL10, ASB3, ATAD3C, ATP5F1A, ATP8B5P,
ATXN3, B3GNT6, BMPR1B, BPIFA2, BTBD19, BTBD7P1, BTBD9, BTN3A2, C15orf40, C2CD3, CACNA1A, CACNA1D, CARD14, CASP10, CATSPERQ, CCDC125, CD47, CDKL1, CDKL5, CEBPZOS, CEP76, CFAP251, CFAP69, CHST12, CICP27,
CLEC4GP1, CLIP1, CMTR2, CNNM2, CNOT6L, CREBBP, CSF2RA, CSMD1, CTD-2062F14.2, CXCL14, CYB5R5, CYP3A5, DBT, DMRT1, DNASE1, DNM1P47, DNMT3A, DNPH1, DOCK7, DPPA4, DUX4L26, EMX2, ENPP7P12, ERVW-1, EYA1,
FAM184B, FAM221A, FAM228B, FAM236A, FAM241A, FAM90A24, FBXL18, FEM1A, FGF23, FLRT2, FLVCR1, FOXD4, FOXP1, GABRR3, GAPDHP72, GBP1P1, GCM1, GDPGP1, GGTLC2, GMFB, GNRHR2, GPLD1, GPR179, HCAR1, HELB,
HEPACAM, HLA-DQA1, HLA-V, HMGN1P14, HNRNPA1P54, HOOK3, HS3ST3A1, HYCC1, IBA57, IGSF9B, INHA, INTU, IRAK1BP1, IRF2BPL, KAT6A, KCNJ15, KCNJ2, KCNJ3, KCNK6, KIAA1328, KIF18B, KIN, KLLN, KMT2A, KMT2D,
LCMT2, LPAR4, LRAT, LRRC37A, MAFF, MARVELD2, MAST4, MAVS, MBD5, MC2R, ME2, MED13P1, METTL21A, MICAL3, MMACHC, MORC2, MPV17L, MROH2B, MROH7, MSX1, MTND2P29, MTRFR, MYLK3, MYO15A, NABP1,
NBPF19, NBPF26, NBPF9, NDP, NDUFV3, NEDD4L, NEDD9, NEGR1, NEUROD2, NFAT5, NFIC, NPIPB3, NPIPB4, NPIPB5, NPM1P40, NTNG1, NUBPL, NUTM2B, OR1F2P, OTUD7B, OXA1L, PARD6B, PARP15, PCDH9, PCDHA4,
PCDHB1, PCNX2, PCSK7, PDE11A, PDP2, PDZD7, PDZD8, PEAK1, PFN1P2, PGM5P2, PGPEP1, PIPSL, PLAAT5, PLCE1, PLEKHA3, PLEKHM1P1, POLR2J3, PPARA, PPIAL4G, PRRC2C, PRRG3, PSG2, RAB12, RAD54L2, RASEF,
REXO1L1P, RILPL1, RNF24, RNFT2, RP1-191J18.65, RP1-34L19.1, RP11-10O17.1, RP11-113I24.1, RP11-124L9.2, RP11-126O22.1, RP11-231C14.4, RP11-325O24.5, RP11-354K4.1, RP11-423E7.1, RP11-44M6.3, RP11-529A4.4, RP11-561N12.5, RP11-814E24.1, RP11-99A14.1, RP4-569D19.5, RP5-928E24.4, RPL17P11, RPL39P34, RPS6KA6, RPSAP48,
RSKR, RYR3, S1PR2, SCAND2P, SCIN, SCLY, SCN10A, SCYL3, SEPTIN7P2, SFI1, SFT2D2, SHISA9, SHOX, SHROOM4, SINHCAFP3, SLC25A33, SLC25A48, SLC35E3, SLITRK4, SLITRK5, SMG1, SMG1P7, SNX22, SP100, SPDYE15,
SPG7, SPMAP2, SRGAP1, SSTR2, STAG2, STARD9, STK33P1, STRIP2, SYNE2, SZT2, TAF1, TARM1, TCAF2, TIGD5, TNFSF13B, TPH1, TRBV13, TRIM56, TRIM73, TSLIG3C, TTC28, TTC7B, TTL, TTLL3, USP8,
VDAC1P8, VPS13B, WIPF2, WTIP, YIPF4, ZC3H11D, ZC3H8, ZNF121, ZNF236, ZNF26, ZNF302, ZNF347, ZNF397, ZNF445, ZNF469, ZNF493, ZNF562, ZNF585B, ZNF621, ZNF66, ZNF688, ZNF836, ZNG1C, ZPR1
